Organism: Homo sapiens
Source: Probes & Drugs

Targets (4):
- DRD1 (dopamine receptor D1): biochemical pActivity 6.28
- DRD2 (dopamine receptor D2): cellular pActivity 6.05
- DRD3 (dopamine receptor D3): cellular pActivity 5.57
- DRD4 (dopamine receptor D4): cellular pActivity 7.6

Compound: PD089877
